# clathrin binding

Organism: Homo sapiens
Source: Harmonizome dataset GO Molecular Function Annotations 2015
Set type: molecular function

Interacting selectively and non-covalently with a clathrin heavy or light chain, the main components of the coat of coated vesicles and coated pits, and which also occurs in synaptic vesicles. (Gene Ontology, GO_0030276)

Genes (56):
- AFTPH (aftiphilin)
- AP2A1 (adaptor related protein complex 2 subunit alpha 1)
- AP2A2 (adaptor related protein complex 2 subunit alpha 2)
- AP2B1 (adaptor related protein complex 2 subunit beta 1)
- AP2M1 (adaptor related protein complex 2 subunit mu 1)
- AP2S1 (adaptor related protein complex 2 subunit sigma 1)
- C2CD4A (C2 calcium dependent domain containing 4A)
- C2CD4B (C2 calcium dependent domain containing 4B)
- CALY (calcyon neuron specific vesicular protein)
- CEMIP (cell migration inducing hyaluronidase 1)
- CLINT1 (clathrin interactor 1)
- CLTA (clathrin light chain A)
- CLTB (clathrin light chain B)
- CLTC (clathrin heavy chain)
- DAB2 (DAB adaptor protein 2)
- DNER (delta/notch like EGF repeat containing)
- DOC2A (double C2 domain alpha)
- DOC2B (double C2 domain beta)
- HIP1 (huntingtin interacting protein 1)
- LDLR (low density lipoprotein receptor)
- LDLRAP1 (low density lipoprotein receptor adaptor protein 1)
- LRRK2 (leucine rich repeat kinase 2)
- NCALD (neurocalcin delta)
- NSG1 (neuronal vesicle trafficking associated 1)
- NSG2 (neuronal vesicle trafficking associated 2)
- PICALM (phosphatidylinositol binding clathrin assembly protein)
- RPH3A (rabphilin 3A)
- RPH3AL (rabphilin 3A like (without C2 domains))
- SCLT1 (sodium channel and clathrin linker 1)
- SMAP1 (small ArfGAP 1)
- SNAP91 (synaptosome associated protein 91)
- SYT1 (synaptotagmin 1)
- SYT10 (synaptotagmin 10)
- SYT11 (synaptotagmin 11)
- SYT12 (synaptotagmin 12)
- SYT13 (synaptotagmin 13)
- SYT14 (synaptotagmin 14)
- SYT16 (synaptotagmin 16)
- SYT17 (synaptotagmin 17)
- SYT2 (synaptotagmin 2)
- SYT3 (synaptotagmin 3)
- SYT4 (synaptotagmin 4)
- SYT5 (synaptotagmin 5)
- SYT6 (synaptotagmin 6)
- SYT7 (synaptotagmin 7)
- SYT8 (synaptotagmin 8)
- SYT9 (synaptotagmin 9)
- SYTL1 (synaptotagmin like 1)
- SYTL2 (synaptotagmin like 2)
- SYTL3 (synaptotagmin like 3)
- SYTL4 (synaptotagmin like 4)
- SYTL5 (synaptotagmin like 5)
- TC2N (tandem C2 domains, nuclear)
- TOM1 (target of myb1 membrane trafficking protein)
- TOM1L1 (target of myb1 like 1 membrane trafficking protein)
- TOM1L2 (target of myb1 like 2 membrane trafficking protein)

Link: http://amigo.geneontology.org/amigo/term/GO:0030276
